Compounds and their targets, Probes & Drugs
Organism: Homo sapiens

OCTYLDODECANOL: LMNA (biochemical pActivity 7.6)
WAY-333021: LMNA (biochemical pActivity 7.6)
PD229873: LMNA (biochemical pActivity 7.6)
PD232324: LMNA (biochemical pActivity 7.6)
PD227626: LMNA (biochemical pActivity 7.6); MAPT (biochemical pActivity 5.5)
PD225987: LMNA (biochemical pActivity 7.65)
PD229451: LMNA (biochemical pActivity 7.65)
PD231962: LMNA (biochemical pActivity 7.65)
PD232922: LMNA (biochemical pActivity 7.65)
PD227456: LMNA (biochemical pActivity 7.65); ALDH1A1 (biochemical pActivity 4.35)
PD231488: LMNA (biochemical pActivity 7.65); MAPT (biochemical pActivity 4.55)
PD226037: LMNA (biochemical pActivity 7.7)
PD226175: LMNA (biochemical pActivity 7.7)
PD227221: LMNA (biochemical pActivity 7.7)
PD229617: LMNA (biochemical pActivity 7.7)
PD232556: LMNA (biochemical pActivity 7.7)
PD232758: LMNA (biochemical pActivity 7.7)
PD232901: LMNA (biochemical pActivity 7.7)
NBTGR: LMNA (biochemical pActivity 7.7); FFP (biochemical pActivity 4.65)
PD233521: LMNA (biochemical pActivity 7.7); FTL (biochemical pActivity 4.6)
PD227032: LMNA (biochemical pActivity 7.7); FTL (biochemical pActivity 5.35); TP53 (biochemical pActivity 5.4)
PD228823: LMNA (biochemical pActivity 7.7); KDM4E (biochemical pActivity 4.5)
PD227466: LMNA (biochemical pActivity 7.7); MAPT (biochemical pActivity 4.35)
PD231731: LMNA (biochemical pActivity 7.7); MAPT (biochemical pActivity 4.4)
PD230218: LMNA (biochemical pActivity 7.7); MAPT (biochemical pActivity 4.85)
PD230191: LMNA (biochemical pActivity 7.7); TGR (biochemical pActivity 4.6)
PD226838: LMNA (biochemical pActivity 7.7); THRB (biochemical pActivity 4.65)
PD226457: LMNA (biochemical pActivity 7.75)
PD226606: LMNA (biochemical pActivity 7.75)
PD233407: LMNA (biochemical pActivity 7.75)
PD230890: LMNA (biochemical pActivity 7.75); AMPC (biochemical pActivity 4.4); GAA (biochemical pActivity 4.4)
PD230587: LMNA (biochemical pActivity 7.8)
PD226558: LMNA (biochemical pActivity 7.8); FTL (biochemical pActivity 5.15)
PD228278: LMNA (biochemical pActivity 7.8); POLB (biochemical pActivity 4.8)
PD120601: LMNA (biochemical pActivity 7.8); RORC (biochemical pActivity 4.8); MAPK1 (biochemical pActivity 4.5)
PD148297: LMNA (biochemical pActivity 7.85)
PD226472: LMNA (biochemical pActivity 7.85)
PD227428: LMNA (biochemical pActivity 7.85)
PD232791: LMNA (biochemical pActivity 7.85)
PD232470: LMNA (biochemical pActivity 7.85); FTL (biochemical pActivity 4.75)
